microRNA set: GO0042167 heme catabolic process
Species: Homo sapiens
Database: miEAA, miRWalk GO mature

microRNAs (11):
- hsa-miR-186-5p
- hsa-miR-16-5p
- hsa-miR-128-3p
- hsa-miR-148b-3p
- hsa-miR-124-3p
- hsa-miR-196a-5p
- hsa-miR-1-3p
- hsa-miR-17-5p
- hsa-miR-335-5p
- hsa-miR-122-5p
- hsa-miR-26b-5p
